# Abnormal Sacral Vertebrae Morphology MP:0003050

Organism: Mus musculus
Source: Enrichr library MGI Mammalian Phenotype Level 4 2024
Set type: genes associated with a phenotype
Resource: http://www.informatics.jax.org/

Genes (23):
- Axin1 (axin 1)
- Rbm22 (RNA binding motif protein 22)
- Hes7 (hes family bHLH transcription factor 7)
- T (brachyury, T-box transcription factor T)
- Rpl38 (ribosomal protein L38)
- Mesp2 (mesoderm posterior 2)
- Npr3 (natriuretic peptide receptor 3)
- Hoxd10 (homeobox D10)
- Dact1 (dishevelled-binding antagonist of beta-catenin 1)
- Bmp7 (bone morphogenetic protein 7)
- Gdf11 (growth differentiation factor 11)
- Asxl2 (ASXL transcriptional regulator 2)
- Tacc3 (transforming, acidic coiled-coil containing protein 3)
- Chuk (conserved helix-loop-helix ubiquitous kinase)
- Lfng (LFNG O-fucosylpeptide 3-beta-N-acetylglucosaminyltransferase)
- Slc6a5 (solute carrier family 6 (neurotransmitter transporter, glycine), member 5)
- Lrp6 (low density lipoprotein receptor-related protein 6)
- R3hdm1 (R3H domain containing 1)
- Tfap4 (transcription factor AP4)
- Dmrt2 (doublesex and mab-3 related transcription factor 2)
- Hoxd9 (homeobox D9)
- Ror2 (receptor tyrosine kinase-like orphan receptor 2)
- Hoxd11 (homeobox D11)
